Organism: Homo sapiens
Source: Enrichr library Jensen COMPARTMENTS
Set type: proteins located in a subcellular compartment
Resource: http://compartments.jensenlab.org/

Genes (37):
USH1C, KPTN, GRXCR1, MYO1C, BBS2, TPRN, CIB2, EPS8, SLC4A7, STRC, NHERF1, ATP8B1, ELMOD3, GRXCR2, ADGRV1, MPP1, MYO15A, LHFPL5, TMC1, CLIC5, DOCK4, IFT20, PAFAH1B1, TSPEAR, RIPOR2,
CDH23, LOXHD1, TWF2, USH2A, ESPN, WHRN, FSCN2, HOMER2, MYO7A, PCDH15, CEACAM16, RDX

Gene list: Stereocilium
